cerebral cortex radially oriented cell migration
Canis lupus familiaris, Gene Ontology annotations

The migration of cells in the developing cerebral cortex in which cells move from the ventricular and/or subventricular zone toward the surface of the brain.

Identifier: GO:0021799
Parent terms: is a cerebral cortex cell migration
Child terms with annotated genes: cerebral cortex radial glia-guided migration (6)
Aspect: biological process
Evidence codes: IEA electronic annotation

Genes annotated directly (3):
- NDEL1 (nudE neurodevelopment protein 1 like 1): involved in, IEA
- DIXDC1 (DIX domain containing 1): involved in, IEA
- CDK5R1 (cyclin dependent kinase 5 regulatory subunit 1): involved in, IEA

Further genes annotated to more specific terms (6):
- SUN1 (Sad1 and UNC84 domain containing 1)
- RTN4 (reticulon 4)
- SUN2 (Sad1 and UNC84 domain containing 2)
- SRGAP2 (SLIT-ROBO Rho GTPase activating protein 2)
- ZMIZ1 (zinc finger MIZ-type containing 1)
- DAB2IP (DAB2 interacting protein)
